# parathion

Organism: Homo sapiens
Source: DSigDB
Evidence: PubChem bioassay activity

Targets (4):
- CYP3A4 (cytochrome P450 family 3 subfamily A member 4): Potency 5.0119 uM; Potency 10.0 uM
- NR1I2 (nuclear receptor subfamily 1 group I member 2): Potency 11.2202 uM; Potency 28.1838 uM
- ALDH1A1 (aldehyde dehydrogenase 1 family member A1): Potency 15.8489 uM; Potency 22.3872 uM
- AHR (aryl hydrocarbon receptor): Potency 10.578 uM; AhR Potency (uM) 10.578 uM; AhR Potency (uM) 20.3328 uM; Potency 31.0121 uM
